adipose tissue development
Macaca mulatta, Gene Ontology annotations

The process whose specific outcome is the progression of adipose tissue over time, from its formation to the mature structure. Adipose tissue is specialized tissue that is used to store fat.

Identifier: GO:0060612
Parent terms: is a connective tissue development; part of animal organ development
Child terms with annotated genes: fat pad development (1)
Aspect: biological process
Evidence codes: IBA biological aspect of ancestor; IEA electronic annotation

Genes annotated directly (2):
- ASNSD1 (asparagine synthetase domain containing 1): involved in, IBA
- GPR82 (G protein-coupled receptor 82): involved in, IBA

Genes annotated directly: involved in, IEA (15):
- FTO (FTO alpha-ketoglutarate dependent dioxygenase)
- DYRK1B (dual specificity tyrosine phosphorylation regulated kinase 1B)
- SPTLC2 (serine palmitoyltransferase long chain base subunit 2)
- VPS13B (vacuolar protein sorting 13 homolog B)
- ARID5B (AT-rich interaction domain 5B)
- PGRMC2 (progesterone receptor membrane component 2)
- PAXIP1 (PAX interacting protein 1)
- GUCA2B (guanylate cyclase activator 2B)
- LRP5 (LDL receptor related protein 5)
- PPARGC1A (PPARG coactivator 1 alpha)
- ABHD15 (abhydrolase domain containing 15)
- HRAS (HRas proto-oncogene, GTPase)
- RASAL2 (RAS protein activator like 2)
- ZNF516 (zinc finger protein 516)
- SH3PXD2B (SH3 and PX domains 2B)

Further genes annotated to more specific terms (1):
- DGAT2 (diacylglycerol O-acyltransferase 2)
